cilostazol
Homo sapiens, Harmonizome dataset CTD Gene-Chemical Interactions

A lactam that is 3,4-dihydroquinolin-2(1H)-one in which the hydrogen at position 6 is substiuted by a 4-(1-cyclohexyl-1H-tetrazol-5-yl)butoxy group. (Chemical Entities of Biological Interest Ontology, CHEBI_31401)

Link: http://ctdbase.org/detail.go?type=chem&acc=C045645
Set type: chemical
Association: gene-chemical associations by manual literature curation
Measurement: association by literature curation

Genes (37):
BCL2, PPARG, NFE2L2, BID, TP53, IL6, IL5, E2F1, SLC22A2, NFKBIA, NOS2, NOS3, CCNA2, IL1B, SIRT1, AIFM1, AKT1, CSNK2A1, RELA, MAPT, APP, E2F2, CASP7, PTGS2, PTEN,
PCNA, CREB1, CASP3, CFTR, GSK3B, IL4, TNF, CDKN1A, CASP8, HMOX1, BAX, EP300
